Set: inner SZ in dorsomedial frontal cortex
Species: Homo sapiens
Database: Harmonizome dataset Allen Brain Atlas Prenatal Human Brain Tissue Gene Expression Profiles
Set type: tissue
Association: gene-tissue associations by differential expression of gene across tissues
Measurement: gene expression by microarray

High expression (1615):
PFKFB3, CEP95, SNAPC3, GH1, ITPRID1, LEFTY2, PNN, ABCB4, MIX23, PPP1R18, TOP1, SNORD22, TMEM79, BTF3L4, SCN8A, KRTAP4-3, DISP3, LEMD1, TRIM9, GOLGA8O, TTBK2, SLC6A18, PMS2, SBK2, DEFB104A,
PCNP, WASHC2C, AGAP11, LINC01558, CDH5, GSTM2, UPF3A, LOC393078, INSIG2, NRG1, MRPL53, TAF1A, FUBP3, H2BC21, STX1B, NXPE1, LOC401127, RIN3, SPAG9, NCK1, ADGRE2, MRPL42, EPHA5-AS1, SNHG12, DUSP16,
C1DP3, TRMT44, TET1, MYNN, ZNF177, AGAP4, CEP20, NSL1, ANKRD10, H2AC6, VPS37B, NSMCE2, ZMYM5, ZNF286A, DHX57, GNPDA2, OSER1, HILPDA, KCNQ3, H2AC8, POPDC1, RASGEF1B, FXYD2, CEP57L1, DAPK3,
RGL2, FNBP4, DLL1, SNHG1, MRPS30, ATF7, CTNND1, HELQ, SLU7, ZNF614, FBXO42, NXPE2, RBM39, ZNF615, JUND, VEGFA, CCDC59, PPY2P, MIR99AHG, PPP2R5C, MYO6, SIK2, NHLH1, CLK4, RHBDD1,
DRG1, CREBZF, DCD, RAD18, CIRBP, CDKN1B, MCM9, VCAN, OR52N4, KCTD6, SOAT1, IRF2, RICTOR, ZDHHC15, HAPSTR1, H2AB2, SLCO1C1, CLK2P1, PSMA8, ZNF101, CNR1, AMOTL1, CCDC14, CRNKL1, AHSA2P,
DNAJC18, NOX4, LOC729173, DNAJC15, ZNF33A, ZNF224, GTF2H3, CLK1, ZNF570, CRIPT, ETNK1, THOC2, LY6G6E, TIAL1, GAN, PRPF18, RECK, OFD1, OR2A12, SSMEM1, DANCR, ZNF586, RLIMP3, PECR, CYLC2,
LOC284912, MRS2, GOLGA8A, SMARCE1, PDE1C, SARNP, MRPL21, CASC15, AZI2, FRG1, XAGE2, CDK12, CCER2, RUMY4, RIOK2, WDR12, CBX8, GIN1, KIF27, LOC644422, SHMT2, RNF122, COMMD10, CWF19L2, OR2A14,
OR8B8, RPS24, BNIP3, LOC100132356, RSL1D1, NUP210L, ZNF337, CCNG1, CT55, TPT1P4, PPARA, SETD7, ADGRG6, ZBED10P, CINP, TRAPPC2B, F2RL1, TOP1P2, WDR5B, PIK3C3, ABCB7, LOC100288788, PGAP1, BCL10, HFM1,
ATF1, MIR9-3HG, FOLH1, NKX3-2, MYT1, RELL1, SLC30A1, AIMP1, FEM1C, EGLN1, FHDC1, ST8SIA4, SCRN2, GNA13, PPP1R12A, FAM226A, ZNF823, H2BC13, LY6G6D, CENATAC, SELENOO, MDM2, TRIM45, PMS2P10, MPHOSPH9,
TPT1P9, LINC01554, RPE, ZNF189, MALT1, MAPK14, FSIP2, RINT1, PMS2P1, OTUD7B, DNTTIP2, ATP5PF, H2AC12, CSTF2T, H2BC18, SAAL1, EREG, LOC100129484, RRM2, PTH, EQTN, H2BC17, PLS1, H2BC7, RBM18,
DMRTB1, NDUFB4, FKBP8, FOXP4, RPL31, USP28, SPRED2, ZNF790, TP53, WDFY1, ENSA, ROBO2, RSRC2, AFG2B, MIMS1, DUSP11, GPALPP1, SYNGAP1, RMI1, CWC27, SMN2, UNC5CL, HGF, KLHL7, MESTIT1,
FKBP7, ADAM9, OR51A7, VPS26C, CRLF3, TBC1D15, KDM3A, PGK1, ARRDC3, NAB2, HNRNPDL, GABPA, PUS10, ZBTB7B, ANKRD13C, DTX2P1-UPK3BP1-PMS2P11, SYF2, PIM3, NPHP3, HNRNPK, ADGRF2P, RPL23, LIN54, INSM1, RNU12-2P,
RPF1, H4C14, CTH, ASZ1, NFASC, H4C8, ZRANB1, H2BC6, ZNF410, CCNJ, TCAIM, PABIR3, CCDC144NL, PIGA, SYNE3, KXD1, NUDT21, POLR2M, SCAND2P, HSPA13, PCDHB4, EPC2, RPL22L1, GPATCH2L, H2BC8,
EFCAB3, MAN1B1, CLEC4A, ABRAXAS1, POLR2H, CDC25A, ZNF334, B3GNT8, MRPL58, DAPK2, CPXM1, DRAM2, SLC25A44, AS3MT, TUBGCP3, GDPD3, TFDP2, PRPF39, RPS27L, TOM1, GSAP, WDFY3-AS2, PGC, CRMA, LINC01599,
SMIM20, MARCHF8, PI4KAP2, YAE1, LIG3, KLRF1, WIPF3, EDRF1, FANCF, MAPKAPK5-AS1, TIMM9, HAUS3, SLC25A46, CCDC150, ESCO1, CCDC22, HBP1, PRSS21, GOLGA7, SSR2, SHLD1, WAC, PCDHGB4, PTRH2, H2AC15,
FAM221A, FCRL1, STATH, TBC1D3F, TOMM20P4, MIR17HG, ATG10, ROM1, TMEM68, ZNF143, PMS2P3, MTA2, FUBP1, GLIDR, DEPDC7, ZNF577, DND1, NKAP, KCNE1, H2BC9, ZNF404, RBMX2, SNORA70, ZNF486, DMTF1,
ZNF71, TANK, SERINC2, ZNF442, RHOT2, TNIP1, ZBTB41, TCP11L1, SNHG5, ATE1, RFX3, RABGEF1, ZNF616, TRIM21, ANAPC10, LGALS9B, DUSP10, PPIL3, POM121L8P, PIBF1, TBX6, CEP70, DNAJC2, USE1, XKR5,
EIF1P3, MECP2, USP17L25, MOB3A, SCAF8, ZNF516, SLC22A5, NONO, GAFA1, ZNF195, SEC22A, MYLK3, PPP4R3B, APEX1, MASTL, NFYB, ATF3, EMC9, H2AC25, LINC01590, GADD45A, NAA50, RAB4A, KDM3B, DIDO1,
PIK3C2A, CA5B, PPP2R1B, RPL21, RC3H2, AKAIN1, ZNF687, AK2, DESI2, ATP7A, TMF1, HNRNPR, MIR9-2HG, ADSL, LMX1B, ZKSCAN8, ALKBH1, UXT, H4C6, RTKN2, BSDC1, ZNF432, HSPA6, MED28, THUMPD2,
BMPR1A, SNRPD2P1, H2BC26, FUNDC2, SPACA6, PDE9A, ZNF350, PTPN12, CMC1, AMOTL2, COPB1, CREB5, H2BC14, DTWD1, PRELID3A, ZNF688, TGM6, ZNF69, TEKT3, AMY2A, ZSCAN20, MAT2B, MRPS14, CCNH, RBMXL2,
PIK3R2, SPG11, BAZ2B, ACE2, TGM5, EMX2, LOC642943, NME8, NEMF, SUPT3H, H2BC3, LMAN1, H2AC7, HSPA4L, TSLIG2, DDB2, DDX59, IGF1R, PMS2P2, PHTF2, IKBKB, DKKL1, CCDC18, HACE1, CTBP2P5,
ZNF408, ZNF214, ZBTB33, ADPRM, ERF, MTRR, WDR5, CDC73, NUP54, NUSAP1, CCDC77, GPC6, SNX5, FIS1, ATG12, KIF20B, PET100, MCEE, SMIM3, CLHC1, SLIRP-OT1, SEC31B, RPEL1, ZNF20, FOXN4,
CALCOCO1, DEDD, INTS13, C11orf65, ZNF37A, FBXL20, NT5C, STK17B, ZNF384, CHD9, REG4, ELP2, TMA7, ARPP19, CREM, LAMC1, ZDBF2, KRABD4, C1D, MIS18BP1, HDAC8, ACTR8, PRSS50, CLIC4, FBXO8,
MIR924HG, KRTAP3-1, COA5, TPM4, HEG1, GSTA2, H2BC10, NAB1, GCFC2, POT1, SELENOP, ATP6V1G3, KRT17P5, RPS5, UBR1, CGB5, LAPTM4A, UNC5D, CDK5R1, UBE2D3, RBIS, H2BC11, MAPRE1, CENPC, KRT80,
PSEN1, LRP5L, PIF1, CNOT8, MRPL11, LIAS, SLC38A2, RHOT1, GSDMB, ADM, ARAP3, MPPED2, H4C9, THADA, SNHG8, HORMAD2, UBE2H, BBS2, HLA-H, OR8B3, FLJ12825, CLDN8, RLBP1, C16orf86, UBALD2,
SLC12A6, MSH3, PCGF1, HESX1, NOC3L, C18ORF21, RPAP2, PLAGL1, RNF139, LOC100506282, MAP3K8, SORBS1, LIPT1, LYPD6, CREB3L4, SNX6, LYG2, MAD2L1, COA6, RSRP1, GID4, MAP3K13, LOC729859, HADHA, YJU2B,
DMAC2L, COG3, SLC39A1, VPS13B, UBR2, DCT, POLG2, ALG2, LOC157562, RNF141, GALK2, ING1, CENPN, OR2M3, MOXD1, GDF15, TMX3, R3HDML, CORO1C, SLC30A2, ACBD7, DENND11, BUB1, BBIP1, FOLH1B,
STK17A, CREB1, SPICE1, FERD3L, ZNF253, SNRPE, ASPDH, SNORD14E, MGME1, CRTC2, PILRB, NEK2, PARPBP, HEMK2, NUDT4B, YBEY, PLAC8L1, SCARB2, SRSF11, ALDH1B1, CBFA2T2, TIA1, ZBED5, RPL3P2, TIMM8A,
IRF7, FOXA3, CYB5R4, MPLKIP, TEAD2, ZNF560, PARGP1, LRRC75B, PPP1CB, CD2AP, PHAX, APPBP2, CDON, DUOX2, ETHE1, MTHFSD, TMC3, NBPF1, ZNF439, LOC100287430, FAM182A, GNRHR2, DHX36, PCDHB5, TFRC,
EEF1A1P12, PRPF3, CIAO2A, H2BC4, SPRR1A, INO80D, XAGE3, TOMM34, H2BW4P, TPTEP1, PYHIN1, LIMA1, INO80C, NBR1, WTAP, ACADM, FRMD4A, NEK4, ZHX3, ELP5, CRYBB2P1, SNRPD2, KMT2E, UBE2E1, ODR4,
RAB21, ZNF763, TUBD1, LOC439933, SON, GKN2, FANCB, MRPL51, PRKAA1, HMGB4, THAP9, ATF6, DDAH2, LOC100129492, H2AC21, LDLRAD4, AKT2, PRC1, ITGB3BP, GGT2P, POFUT4, UBE2E3, BIN3-IT1, ZBTB25, H2BC15,
VAMP4, ZNF876P, PDS5A, CLNS1A, PABIR2, MAP2, TP53BP2, PCGF6, TIMCCP1, PRIMPOL, RPL21P44, ANAPC11, BTF3P11, RPL30, TPRKB, ARC, SKIL, NPM1, PFDN4, TMEM260, GOLPH3, FAAH2, CCNL1, RPL23AP53, PTPN18,
FOXC2, POM121C, ECT2, STAM, GTF3C3, H4C16, ZNF382, SLC35F5, ATP5MJ, CEBPZ, CENPE, SMC2, GPX3, IPO5P1, ABCC13, LOC283683, MYB, ZNF732, ADH4, GPR78, ZNF252P, SPINK8, MGC34800, HMGN1, SMYD4,
SDCBP, CYP7B1, ZNF767P, GTF2IP1, CCDC93, CFL2, VPS37A, PLCD1, PPP2R2B, ZNF14, ZNF829, ZNF280D, H3C15, PRPF40A, ABHD16A, POLR2J4, MRPL50, TEX9, SNRPEP4, TRA2B, ARHGEF37, JMJD6, ATL2, FAM53B, LRIG2,
IVNS1ABP, CCAR1, PGGT1B, ARID4B, E2F7, GTPBP10, PMPCB, UHRF2, FLJ44635, WSB1, H2AC4, MLLT3, LINC00977, H2AC17, CCDC174, SPATA22, YY1AP1, HUS1, GPBP1, UMPS, MMS22L, SGCB, EPM2A, H1-5, TMEM217,
LRRC30, TROAP, H2BC5, TMEM256, C11orf58, SAPCD1, SUCLG2, LINC00632, DLEU1, DOCK8-AS1, IQCB1, METTL16, NMNAT3, TRMT61A, YTHDC2, CETN3, MED30, DLG1, SNAPC1, HES6, C1orf50, SP1, PMS2P5, DHRSX, BTF3,
KIAA1755, MKNK1, GPAM, CNIH4, C9orf72, PRDM1, MED23, DTX2, GNL2, TPPP2, ACADS, UBIAD1, ATP5PO, HIGD1C, ARMCX1, C1QL4, TATDN3, ZNF317, CTBP2, FAM162A, EXOC6B, GRTP1, LUC7L3, NEUROD4, TAB2,
MTERF4, TRIM13, LOC649330, RAD51AP1, ZNF256, CCDC167, ZNF507, MAF1, ZFY, PDCL, MRGBP, ZNF433, LINC00598, BAZ1A, EYS, TNFRSF18, ATAD1, KIF18A, CBR4, ZNF784, H3C11, GPR137B, RBBP9, IRAK1BP1, SKA2,
BUB1B, CENPF, MRPL30, PSME1, ZNF571, ACP3, FCGBP, MRPL17, EXOSC8, SMARCA5, CEP120, SDC2, ENY2, MEX3C, ITPRIP, PBX2, CWC22, EBI3, LRRC37B, UIMC1, DDX18, ZFAS1, EPHB6, CEP128, BMS1P1,
LOC100131785, RAVER1, RNASE4, ATP6V1G1, SPHK1, CDIN1, ST13, ERI1, DENND5B, CASQ1, HNRNPC, ASPN, H2AC20, SMC4, CDRT4, TDP2, HSCB, CIP2A, POLR1H, ABCC2, METTL14, PPP1CC, INTU, HCFC2, ATPAF2,
PCDH18, GCA, GADD45G, RAB3GAP2, ZNF300P1, BACH1, TMEM39A, ZNF692, LINC01089, SERPINA11, IAPP, DDX19A, CCL19, ABT1, XRCC4, ZMYM1, N4BP2L2, ERO1B, DHX15, DEDD2, CNN3, PITPNC1, H2BC12, CARHSP1, CEP250,
SLC24A2, MTREX, POLG, CYYR1, FNTA, ATP11B, CD72, CHRDL1, RNASE7, FBXL3, TMLHE, TFAP2C, ZNF717, LAMA1, PPP1R17, BAALC-AS2, H1-0, VEZT, BTG3, CA9, PHLPP1, KIF19, PMS2P4, ZIK1, HIF1A,
COL9A2, NTN4, SLC67A2, USP41P, TKTL1, LOC114224, LRP8, ARHGAP12, LUC7L, ZRANB2, CAPS2, SPATC1L, RAD54B, RNF138, RSL24D1, BRD9, ANLN, ALDH3B1, EPC1, SNX2, DMRTA1, BNIP1, TRA2A, LLPH, SRSF6,
KMO, MBD6, H4C11, FIRRE, IL11RA, PCBP1-AS1, ZNF788P, AFDN, CTR9, OGA, CLCA1, ZKSCAN5, PRIM2, QSER1, CTSF, LSM5, ZCCHC9, PLN, ZNF84, DNAJC4, RPL17P50, EAPP, ZNF480, RPL23AP7, RAB8B,
FZD3, LINC00301, MRPS5, ANAPC1, MIR1915HG, SBNO2, DENND1A, FAM228B, ZCCHC7, CELF2, MIR9-1HG, CEACAM7, H1-4, TIFA, PDLIM2, CSNK2A3, MBTPS1, CKAP2, SCARA3, LTBP3, SLC35D2, CCDC50, OR52L1, C1orf185, SLC15A4,
MNS1, GOLGA6L2, SESN1, PLAG1, ZNF251, TRIM59, NUF2, GUCY1B2, FOXM1, CNPY1, MRGPRG-AS1, DPM1, CDKN2AIP, IGFBPL1, AFF1, WBP4, GSTZ1, BLZF1, NFE2L2, LIN9, RYK, CHCHD3, MKLN1, SEPTIN10, HAUS4,
DCTN6, LOC653653, ZNF564, EEA1, ACSS3, TTC21B, PTK7, UBXN4, LCN8, RNF111, ERCC6, STARD9, BLOC1S5, ELMOD2, LPXN, SPRED1, PRELID3B, HNRNPKP3, CENPQ, EN2, PHC2, ST13P2, PAIP2, HLA-F-AS1, AK3,
RPF2, ZNF451, CENPH, CWC15, H2AC16, GABPB1, LINC00115, CEP83, ERCC1, ITGAV, PPP6R3, DPPA2, H2AC13, INTS8, NNMT, SUGT1, SMC5, LOC100287852, C6orf120, PLK4, PGLYRP4, SLC13A3, YEATS4, ATF4, PPP4R2,
RRP7BP, LGALS2, CEPT1, ZNF292, BCKDHA, NDUFS1, CRADD, CXCR3, TLX1, FIP1L1, BCL7C, RNF181, TMEM87B, SBSN, STGC3, ZNF197, ZFAND1, MIRLET7BHG, GEMIN6, H3C6, DVL2, PRTFDC1, H4C12, SMARCD1, SLC39A11,
PSMB8, CMTM2, ST7L, CXCL8, H4C1, SNRPG, ZNF222, TNFSF14, RND3, TOP1P1, CXCL6, TMSB15B, EZH1, MRPL13, DEPDC4, MCL1, ACTR5, EIF3M, PHB2, CYP3A43, MYH10, SNW1, FYCO1, EPN1, CST6,
HINT3, FAS, E2F5, RAD52, TSNAX, MXI1, KANSL1L, NCOR1, ASMT, CCDC127, ZNF845, EVA1C, KYAT3, GPR137C, CAB39L, PCYOX1L, ARL6IP6, CDC42EP3, MKRN3, GJB6, SEMA5B, CCNT2, ZNF772, MTNAP1, MTIF3,
SYTL1, SCAMP2, ST13P1, GAS1, ABHD12B, CNKSR3, PRR5L, C3orf85, MXRA8, PEX19, PALMD, GPR35, CLEC2D, STX7, PDE6A, LINC02907, FGFR2, SEPTIN14, PCDHB1, BLOC1S1, MTO1, NUDCD2, TCIM, GSTM5, MTFP1,
ITGB7, MON2, CCDC28A, C7orf33, RASGRP1, H3C3, DEPDC1, SLC20A1, DNAJC5, DPY19L3, GTF2F2, H3C4, ARHGEF1, CBR3, ZHX2, WASHC4, MAPK1IP1L, MSANTD3, IMPA2, PWWP2A, ANKRD20A9P, LOC100128108, RSL24D1P11, GPR50, DDX55,
SCARNA17, P3H3, BGLAP, MS4A1, SENP7, KCNH7, ZNF146, MSH6, ARMCX6, C8orf76, FRMPD1, RBM38, MSMP, RANBP1, RRP8, SKP2, SMURF2, RSRC1, AFF4, KCNMB3, CALML4, SNRNP27, RPS3, IQGAP3, WDR49,
ABI1, SMG8, RNF187, AMY1B, MED6, ZNF217, ECT2L, SERP1, RBMX, GPR180, NEK8, STOX1, CLK2, SAP30, TTC32, SARDH, SNRPCP2, DCAF12, C3orf38, GPSM2, UBE2J1, DCPS, KNSTRN, NCF1C, MTRF1,
BET1, HOOK3, TSN, CARF, GMEB2, CLK3, SENP6, RPL3, TIPIN, SCYL3, TVP23C, CERK, USP3, PRPF38B, CCNG2, ZNF321P, KATNA1, TCAF2, CENPU, LOC730183, PPDPFL, ST13P18, SFR1, ZNF593, PSPC1,
NADSYN1, COPA, SLCO4C1, ZNF80, PCBD2, NUP93, CCDC141, MAPKAPK5, H3C10, PDK1, SGO1, CHAMP1, MCU, SGF29, DNAJC28, KICS2, PLD2, SCML2, HNRNPA1P35, MTAP, PGRMC2, GNB5, RRN3, ZSWIM7, EFS,
SAFB, CGRRF1, THSD7A, NAALADL1, NCF1, METAP2, RCN1, LSM12, CHCHD5, TUBGCP4, CNTFR, TRAF4, SRSF7, STAG2, SKIC3, SELENBP1, ZBTB14, PNLDC1, HJURP, ANKRD36C, NIPSNAP2, ADH5, ITGB1BP2, PAXBP1, ZNF501,
PCBP2, GULP1, LINC02249, LOC284837, VSIG10, STX8, DPY19L1, NMD3, EOMES, ZNF93, CHEK2, DNAJB1, OR10H3, ANGPTL2, KNL1, DPY30, HNRNPA1P33, ECD, OR51I2, NOP53, CKS1B, SMU1, OR2A9P, EEF1DP3, RGS21,
RNFT1, LOC254028, USF2, BKGD, H2AC19, HKDC1, SNRPD1, LARP7, ILKAP, CCDC17, NIT1, SCT, TJP2, PTGDR2, SLC30A6, BRWD1, ZBTB2, UQCRHP2, LOC440311, SREK1, FBXO5, PRIM1, SH2D6, ZNF7, DENND4C,
RABL3, DAND5, HCG27, LILRB3, ARL1, WDFY2, SLAIN2, EXOSC9, PIR, MSH2, COQ8B, SPANXA2-OT1, HERC6, CAPZB, PIWIL3, SAT1, NRP1, H2AC11, ANK2, RPS6KB2, TMEM11, UNK, TNFRSF12A, ACAP2, ELOVL5,
NLRC5, KHDC4, POLQ, TENT2, EDC3, NOSIP, ZNF41, GPR146, DELE1, RPL39, EFCAB11, KLF3, NPM1P39, COXFA4L2, STC2, GTF2E1, RGS1, TRAPPC2, PABPC1L, TG, GPR108, DMRTA2, PDE7B, API5, ZNF121,
TOB2P1, PPP4R3A, CD3G, GRAP, HSD17B11, UGDH, NUP107, KBTBD2, LGALS3, RMND1, PSRC1, UBR7, LINC00467, ZC3HAV1, IYD, NAPEPLD, CEP89, SF3B1, MFN1, TREM1, SYNRG, TFB2M, EXOSC3, SLC4A2, CCDC66,
H1-3, HMMR, RPS6KB1, PPP4R1L, CA14, ZNF257, NDUFAF7, CDCA4, ANGPTL1, PCDHB16, VKORC1, LILRA3, MORC3, TATDN1, RPS17, TGDS, CHMP1B, CSNK2A1, ENPP3, HLA-DOA, EVA1A, TEX46, COL4A6, SKA3, ZNF836,
SH3YL1, PEX10, GBE1, LSM1, HES1, GATC, MOSPD2, FNDC3A, NUFIP1, SORBS2, JUN, SLC6A10PB, ARAF, KANSL3, HEATR6

Low expression (23):
LMLN, SCN4B, ERCC4, CEP290, NGEF, ZNF512B, KRT18P55, LOC344593, LRRC14, TMEM250, LIAT1, WBP11, MCF2, MLYCD, KIF3A, ASPNAT, EID1, FUCA1, HSPH1, SLX4IP, SLC61A1, ZNF215, CAND2
